microRNA set: GO0042627 chylomicron
Species: Mus musculus
Database: miEAA, miRWalk GO mature

microRNAs (2):
mmu-miR-122-5p, mmu-miR-467b-5p
